Med27 (mediator complex subunit 27)
Mus musculus, RegNetwork

Targets (52):
- Hdac3 (histone deacetylase 3)
- Med19 (mediator complex subunit 19)
- Pck1 (phosphoenolpyruvate carboxykinase 1, cytosolic)
- Tnf (tumor necrosis factor)
- Cdk8 (cyclin dependent kinase 8)
- Med26 (mediator complex subunit 26)
- Esrrb (estrogen related receptor, beta)
- Med1 (mediator complex subunit 1)
- Med31 (mediator complex subunit 31)
- Pparg (peroxisome proliferator activated receptor gamma)
- Med7 (mediator complex subunit 7)
- Smarcd3 (SWI/SNF related BAF chromatin remodeling complex subunit D3)
- Ep300 (E1A binding protein p300)
- Lpl (lipoprotein lipase)
- Wnt1 (WNT family member 1)
- Med15 (mediator complex subunit 15)
- Ncoa3 (nuclear receptor coactivator 3)
- Med12 (mediator complex subunit 12)
- Med30 (mediator complex subunit 30)
- Med14 (mediator complex subunit 14)
- Med28 (mediator complex subunit 28)
- Klf4 (Kruppel-like transcription factor 4 (gut))
- Med25 (mediator complex subunit 25)
- Cdk19 (cyclin dependent kinase 19)
- Ncoa6 (nuclear receptor coactivator 6)
- Med17 (mediator complex subunit 17)
- Egr2 (early growth response 2)
- Cd36 (CD36 molecule)
- Rxra (retinoid X receptor alpha)
- Thrap3 (thyroid hormone receptor associated protein 3)
- Adipoq (adiponectin, C1Q and collagen domain containing)
- Tgfb1 (transforming growth factor, beta 1)
- Med11 (mediator complex subunit 11)
- Tgs1 (trimethylguanosine synthase 1)
- Med21 (mediator complex subunit 21)
- Cebpa (CCAAT/enhancer binding protein alpha)
- Plin1 (perilipin 1)
- Ppargc1a (peroxisome proliferative activated receptor, gamma, coactivator 1 alpha)
- Tfcp2l1 (transcription factor CP2-like 1)
- Med4 (mediator complex subunit 4)
- Ccnd3 (cyclin D3)
- Med18 (mediator complex subunit 18)
- Wnt10b (WNT family member 10B)
- Lep (leptin)
- Med10 (mediator complex subunit 10)
- Med16 (mediator complex subunit 16)
- Cebpb (CCAAT/enhancer binding protein beta)
- Med13 (mediator complex subunit 13)
- Med23 (mediator complex subunit 23)
- Fabp4 (fatty acid binding protein 4, adipocyte)
- Med13l (mediator complex subunit 13-like)
- Tbl1xr1 (Tbl1x/y related 1)
